GO term: CCL19-activated CCR7 signaling pathway
Species: Sus scrofa
Database: Gene Ontology annotations
Description: The series of molecular signals initiated by the binding of the C-C chemokine CCL19 to a C-C chemokine type 7 receptor (CCR7) on the surface of a target cell, and ending with the regulation of a downstream cellular process, e.g. transcription.
Identifier: GO:0038119
Synonyms: CCL19-activated CCR7 signalling pathway
Parent terms: is a chemokine (C-C motif) ligand 19 signaling pathway; is a C-C chemokine receptor CCR7 signaling pathway
Aspect: biological process
Evidence codes: IEA electronic annotation

Genes annotated directly (1):
- CCL19 (C-C motif chemokine ligand 19): involved in, IEA
